gastrulation
Mus musculus, miEAA, miRPathDB GO Biological process mature

microRNAs (3):
mmu-miR-133a-3p mmu-miR-133b-3p mmu-miR-3078-5p
